Estrogen Deficiency in Female Obesity
Homo sapiens, Enrichr library Elsevier Pathway Collection

Set type: genes taking part in a curated pathway
Resource: http://www.transgene.ru/disease-pathways/

Genes (9):
- LPL (lipoprotein lipase)
- SCD (stearoyl-CoA desaturase)
- ESR2 (estrogen receptor 2)
- SREBF1 (sterol regulatory element binding transcription factor 1)
- FASN (fatty acid synthase)
- ACACA (acetyl-CoA carboxylase alpha)
- PPARG (peroxisome proliferator activated receptor gamma)
- SLC2A4 (solute carrier family 2 member 4)
- ESR1 (estrogen receptor 1)
